Absence of circulating granulocytes
Homo sapiens, Human Phenotype Ontology gene annotations

Absence of detectable circulating granulocytes in the blood. Usually a value of less than 50 cells per microliter is considered to be an absence.

Identifier: HP:0012234
Synonyms: Agranulocytosis
Parent terms: is a Decreased total granulocyte count
Child terms with annotated genes: Congenital agranulocytosis (2)

Genes with this phenotype in their diseases (2):
- AK2 (adenylate kinase 2): reticular dysgenesis (OMIM:267500, 2/2)
- TLR8 (toll like receptor 8): immunodeficiency 98 with autoinflammation, X-linked (OMIM:301078, 2/6)

Further genes annotated to more specific terms (1):
- ELANE (elastase, neutrophil expressed)
